# spinocerebellar ataxia 35

Organism: Rattus norvegicus
Source: Alliance of Genome Resources disease annotations
Evidence codes: IEA electronic annotation

An autosomal dominant cerebellar ataxia that is characterized by a slowly progressive ataxia, tremor, dysarthria and hyperreflexia, has material basis in mutation in the TGM6 gene.

Associated genes (1):
- Tgm6 (transglutaminase 6): implicated via orthology, IEA based on TGM6 (Hsa)

Identifier: DOID:0050982
Synonyms: SCA35; spinocerebellar ataxia type 35; TGM6-RELATED CONDITION
Parent terms: is a autosomal dominant cerebellar ataxia
